FOXC2 (forkhead box C2)
Homo sapiens, TransmiR v3, ChIP-seq

Level 1: binding at a predicted promoter (16):
- hsa-let-7c
- hsa-mir-10396a
- hsa-mir-125b-2
- hsa-mir-1262
- hsa-mir-1538
- hsa-mir-3648-2
- hsa-mir-3650
- hsa-mir-378i
- hsa-mir-4486
- hsa-mir-466
- hsa-mir-4804
- hsa-mir-486-1
- hsa-mir-6124
- hsa-mir-663a
- hsa-mir-6889
- hsa-mir-99a

Level 2: binding at a promoter supported by high-throughput data (2):
hsa-mir-1284, hsa-mir-628
